GO term: regulation of phosphatidylethanolamine metabolic process
Species: Rattus norvegicus
Database: Gene Ontology annotations
Description: Any process that modulates the frequency, rate or extent of phosphatidylethanolamine metabolic process.
Identifier: GO:0150175
Parent terms: is a regulation of phospholipid metabolic process
Regulates: regulates phosphatidylethanolamine metabolic process
Aspect: biological process
Evidence codes: ISO sequence orthology

Genes annotated directly (1):
- Mfsd2a (MFSD2 lysolipid transporter A, lysophospholipid): acts upstream of, ISO
